Organism: Homo sapiens
Source: Harmonizome dataset DISEASES Text-mining Gene-Disease Association Evidence Scores
Set type: disease
Association: gene-disease associations from automated text-mining of biomedical literature
Measurement: association by text-mining

Genes (19):
- TRIM37 (tripartite motif containing 37)
- BBOX1 (gamma-butyrobetaine hydroxylase 1)
- OBSL1 (obscurin like cytoskeletal adaptor 1)
- PPM1E (protein phosphatase, Mg2+/Mn2+ dependent 1E)
- PEX5 (peroxisomal biogenesis factor 5)
- PEX7 (peroxisomal biogenesis factor 7)
- CUL7 (cullin 7)
- SPOP (speckle type BTB/POZ protein)
- TRAF4 (TNF receptor associated factor 4)
- TRAF5 (TNF receptor associated factor 5)
- PEX1 (peroxisomal biogenesis factor 1)
- USP7 (ubiquitin specific peptidase 7)
- FHL1 (four and a half LIM domains 1)
- GREM2 (gremlin 2, DAN family BMP antagonist)
- TRAF1 (TNF receptor associated factor 1)
- TRAF3 (TNF receptor associated factor 3)
- BCS1L (BCS1 ubiquinol-cytochrome c reductase complex chaperone)
- TRAF6 (TNF receptor associated factor 6)
- TNFRSF1A (TNF receptor superfamily member 1A)

Gene list: mulibrey nanism
OMIM mapping confirmed by DO. [SN]. (Human Disease Ontology, DOID_0050436)
